# GO0032526 response to retinoic acid

Organism: Homo sapiens
Source: miEAA, miRWalk GO mature

microRNAs (77):
hsa-miR-522-3p hsa-miR-192-5p hsa-miR-21-5p hsa-miR-203a-3p hsa-miR-181d-5p hsa-miR-218-5p hsa-miR-34c-5p hsa-miR-200a-3p hsa-miR-137-3p hsa-miR-484 hsa-miR-615-3p hsa-miR-145-5p hsa-let-7d-5p hsa-miR-200c-3p hsa-miR-374a-5p hsa-miR-92a-3p hsa-miR-155-5p hsa-miR-130b-3p hsa-miR-324-3p hsa-miR-335-5p hsa-let-7c-5p hsa-miR-1-3p hsa-miR-194-5p hsa-miR-26b-5p hsa-miR-331-3p
hsa-miR-103a-3p hsa-miR-9-5p hsa-miR-429 hsa-miR-149-5p hsa-miR-128-3p hsa-miR-193b-3p hsa-miR-182-5p hsa-miR-138-5p hsa-miR-423-3p hsa-miR-25-3p hsa-miR-200b-3p hsa-miR-30b-5p hsa-miR-93-5p hsa-miR-451a hsa-miR-122-5p hsa-miR-98-5p hsa-miR-181b-5p hsa-miR-30c-5p hsa-miR-338-3p hsa-miR-375-3p hsa-miR-125a-5p hsa-miR-140-5p hsa-miR-215-5p hsa-miR-124-3p hsa-miR-34a-5p
hsa-miR-10a-5p hsa-miR-32-5p hsa-miR-31-5p hsa-miR-141-3p hsa-miR-34b-3p hsa-miR-130a-3p hsa-miR-30a-3p hsa-miR-320c hsa-miR-19b-3p hsa-miR-150-5p hsa-miR-101-3p hsa-miR-15b-5p hsa-miR-196a-5p hsa-miR-17-5p hsa-miR-126-3p hsa-let-7b-5p hsa-miR-204-5p hsa-miR-10b-5p hsa-miR-26a-5p hsa-miR-130b-5p hsa-miR-18a-5p hsa-miR-107 hsa-miR-135b-5p hsa-miR-29a-3p hsa-miR-16-5p
hsa-miR-23b-3p hsa-miR-7-5p
